Organism: Homo sapiens
Source: miEAA, NPInter mature

microRNAs (4):
hsa-miR-424-5p, hsa-miR-501-3p, hsa-miR-502-5p, hsa-miR-503-3p

microRNA set: NONHSAG038751
